gastric cardia carcinoma
Xenopus laevis, Alliance of Genome Resources disease annotations

Identifier: DOID:6270
Synonyms: carcinoma of cardia of stomach
Parent terms: is a cardia cancer; is a stomach carcinoma
Child terms with annotated genes: gastric cardia adenocarcinoma (4)
Evidence codes: IEA electronic annotation

Associated genes (2):
- xrcc1.S (X-ray repair complementing defective repair in Chinese hamster cells 1 S homeolog): implicated via orthology, IEA based on XRCC1 (Hsa)
- xrcc1.L (X-ray repair complementing defective repair in Chinese hamster cells 1 L homeolog): implicated via orthology, IEA based on XRCC1 (Hsa)

Further genes annotated to more specific terms (2):
alb.S, alb.L
